# SB-657836-AAA

Organism: Homo sapiens
Source: Probes & Drugs

Targets (17):
- PRKAG2 (protein kinase AMP-activated non-catalytic subunit gamma 2): inhibitor; biochemical pActivity 5.83
- MAP2K2 (mitogen-activated protein kinase kinase 2): inhibitor; biochemical pActivity 5.94
- NNT (nicotinamide nucleotide transhydrogenase): inhibitor; biochemical pActivity 5.89
- VDAC3 (voltage dependent anion channel 3): inhibitor; biochemical pActivity 5.83
- AKT2 (AKT serine/threonine kinase 2): inhibitor; biochemical pActivity 5.75
- MAP2K1 (mitogen-activated protein kinase kinase 1): inhibitor; biochemical pActivity 5.7
- NQO1 (NAD(P)H quinone dehydrogenase 1): inhibitor; biochemical pActivity 5.81
- CDK6 (cyclin dependent kinase 6): inhibitor; biochemical pActivity 5.78
- AKT1 (AKT serine/threonine kinase 1): inhibitor; biochemical pActivity 5.77
- RAB6A (RAB6A, member RAS oncogene family): inhibitor; biochemical pActivity 5.9
- AKT3 (AKT serine/threonine kinase 3): inhibitor; biochemical pActivity 5.66
- CSNK1A1 (casein kinase 1 alpha 1): inhibitor; biochemical pActivity 5.66
- PIP4K2C (phosphatidylinositol-5-phosphate 4-kinase type 2 gamma): inhibitor; biochemical pActivity 5.71
- MET (MET proto-oncogene, receptor tyrosine kinase): inhibitor; biochemical pActivity 5.63
- CDKL5 (cyclin dependent kinase like 5): inhibitor; biochemical pActivity 5.67
- GRK2 (G protein-coupled receptor kinase 2): inhibitor; biochemical pActivity 5.78
- CDK17 (cyclin dependent kinase 17): inhibitor; biochemical pActivity 5.7
